Organism: Homo sapiens
Source: Harmonizome dataset HMDB Metabolites of Enzymes
Set type: metabolite
Association: protein-metabolite associations by manual literature curation
Measurement: association by literature curation

Genes (34):
APOA1, APOA4, APOA5, APOB, APOC3, APOE, CD36, CEL, CES1, CETP, CPT1A, CPT1B, CPT2, DGAT1, DGAT2, LIPA, LIPC, LIPE, LIPF, LIPG, LPL, MGLL, MOGAT1, MOGAT2, MOGAT3,
MTTP, P4HB, PLB1, PNLIP, PNLIPRP1, PNLIPRP2, PNPLA3, PNPLA4, SLC27A1

Gene list: TG(18:3(6Z,9Z,12Z)/22:4(7Z,10Z,13Z,16Z)/22:6(4Z,7Z,10Z,13Z,16Z,19Z))
Link: http://www.hmdb.ca/metabolites/HMDB53151
